# hsa-miR-631

Organism: Homo sapiens
Source: Harmonizome dataset MiRTarBase microRNA Targets
Set type: microRNA
Association: target gene-microRNA associations from low-throughput or high-throughput microRNA targeting studies
Measurement: association by data aggregation

microRNA 631. microRNAs (miRNAs) are short (20-24 nt) non-coding RNAs that are involved in post-transcriptional regulation of gene expression in multicellular organisms by affecting both the stability and translation of mRNAs. miRNAs are transcribed by RNA polymerase II as part of capped and polyadenylated primary transcripts (pri-miRNAs) that can be either protein-coding or non-coding. The primary transcript is cleaved by the Drosha ribonuclease III enzyme to produce an approximately 70-nt stem-loop precursor miRNA (pre-miRNA), which is further cleaved by the cytoplasmic Dicer ribonuclease to generate the mature miRNA and antisense miRNA star (miRNA*) products. The mature miRNA is incorporated into a RNA-induced silencing complex (RISC), which recognizes target mRNAs through imperfect base pairing with the miRNA and most commonly results in translational inhibition or destabilization of the target mRNA. The RefSeq represents the predicted microRNA stem-loop. [provided by RefSeq, Sep 2009] (NCBI Entrez Gene Database, 693216)

Genes (1):
SULT1A1

Link: http://mirtarbase.mbc.nctu.edu.tw/php/detail.php?mirtid=MIRT004760
